# tripeptide aminopeptidase activity

Organism: Homo sapiens
Source: Gene Ontology annotations
Aspect: molecular function
Evidence codes: EXP inferred from experiment; IEA electronic annotation

Catalysis of the hydrolysis of a single N-terminal amino acid residue from a tripeptide.

Genes annotated directly (1):
- LTA4H (leukotriene A4 hydrolase): enables, EXP PMID:11675384; EXP PMID:11917124; EXP PMID:20813919; EXP PMID:24591641; 2 more

Identifier: GO:0045148
Synonyms: aminotripeptidase activity; peptidase T
Parent terms: is a aminopeptidase activity; is a tripeptidase activity
